glycoprotein metabolic process
Bos taurus, Gene Ontology annotations

The chemical reactions and pathways involving glycoproteins, a protein that contains covalently bound glycose (i.e. monosaccharide) residues; the glycose occurs most commonly as oligosaccharide or fairly small polysaccharide but occasionally as monosaccharide.

Identifier: GO:0009100
Synonyms: glycoprotein metabolism
Parent terms: is a protein metabolic process; is a carbohydrate derivative metabolic process
Child terms with annotated genes: proteoglycan metabolic process (64); glycoprotein catabolic process (32); protein deglycosylation (3); glycoprotein biosynthetic process (207); elastin metabolic process (3)
Aspect: biological process
Evidence codes: IEA electronic annotation

Genes annotated directly: involved in, IEA (6):
MAN1A1 MAN1A2 PCSK6 ST6GALNAC3 ST8SIA3 ST8SIA6

Further genes annotated to more specific terms (240):
A0A3Q1M271 ADAMTS12 ADAMTS20 ADAMTS4 ALG1 ALG10 ALG11 ALG14 ALG2 ALG3 ALG5 ALG6 ALG8 ALG9 ANGPT1 ARFGEF1 B3GALNT2 B3GALT1 B3GALT2 B3GALT4 B3GALT5 B3GALT6 B3GALT9 B3GAT1 B3GAT3
B3GLCT B3GNT2 B3GNT3 B3GNT4 B3GNT5 B3GNT6 B3GNT7 B3GNT8 B3GNT9 B4GALT1 B4GALT3 B4GALT4 B4GALT5 B4GALT6 B4GAT1 C13H20orf173 C1GALT1C1 CHPF CHPF2 CHST11 CHST12 CHST13 CHST3 CHST7 CHST8
CHST9 CHSY1 CHSY3 COG3 COG7 COLGALT1 CRPPA CSGALNACT1 CSGALNACT2 CTSV DAD1 DDOST DERL3 DOLPP1 DPAGT1 DPM1 DPM2 DPM3 DSE DSEL EDEM1 EDEM2 EDEM3 ENTPD5 EOGT
EXT1 EXT2 EXTL1 EXTL3 F1MKA7 F6QK68 FBXO2 FBXO6 FKRP FKTN FUT1 FUT2 FUT2B FUT4 FUT6 FUT7 FUT8 FUT9 GAL3ST2 GALNS GALNT1 GALNT10 GALNT11 GALNT13 GALNT14
GALNT15 GALNT16 GALNT17 GALNT18 GALNT2 GALNT3 GALNT5 GALNT6 GALNT7 GALNT8 GALNT9 GALNTL6 GANAB GCNT1 GCNT2 GLB1 GLCE GMPPB GNPTAB GNS GORAB GPC1 GXYLT1 GXYLT2 HEXA
HGSNAT HIF1A HPSE HS2ST1 HS3ST1 HS3ST3A1 HS3ST3B1 HS3ST4 HS6ST3 HYAL1 HYAL4 IDS IDUA IGF1 KRTCAP2 LARGE1 LARGE2 LOC101904377 LOC107132045 LOC508086 LOC523130 LOC539818 LOC786995 MAGT1 MAN1C1
MANBA MGAT1 MGAT2 MGAT4A MGAT4B MGAT4C MGAT4D MGAT4E MGAT4F MGAT5 MGAT5B MMP12 MOGS NAGLU NCCRP1 NDST1 NDST2 NDST3 NDST4 NEU2 NEU4 NGLY1 NPC1 NUS1 OGT
OST4 OSTC PGM3 PLOD3 PMM2 POFUT1 POFUT2 POFUT3 POFUT4 POGLUT1 POGLUT2 POMGNT1 POMGNT2 POMK POMT1 POMT2 PRKCSH PXYLP1 RFT1 RPN1 RPN2 RXYLT1 SGSH SLC10A7 SLC35D1
SRD5A3 ST3GAL1 ST3GAL2 ST3GAL3 ST3GAL4 ST3GAL5 ST3GAL6 ST6GAL1 ST6GAL2 ST6GALNAC1 ST6GALNAC2 ST6GALNAC4 ST6GALNAC5 ST6GALNAC6 ST8SIA1 ST8SIA2 ST8SIA4 ST8SIA5 STT3A STT3B SULF1 SULF2 TET2 TET3 TMEM258
TMEM260 TMTC1 TMTC2 TMTC3 TMTC4 TNIP1 TUSC3 UBE2J1 UGDH UGGT1 UGGT2 UST XXYLT1 XYLT1 XYLT2
